BIOCARTA_SHH_PATHWAY
Mus musculus, MSigDB 2026.2.Mm, BioCarta pathways

Sonic Hedgehog (Shh) Pathway. Sonic Hedgehog (Shh) is one of a family of three secreted proteins, including Indian Hedgehog (Ihh) and Desert Hedgehog (Dhh), that play distinct and crucial roles in development. The morphogenic signal Shh provides in the developing CNS induces proliferation of neuronal precursor cells in the developing cerebellum and other tissues. Proliferative signaling by Shh is involved in the development of cancer, including specific brain and skin cancers such as basal cell carcinomas, while activation of Shh signaling in neurons may also provide a means to induce neuronal regeneration. Mitogenic Shh signaling does not appear to involve Map kinase pathways, but may involve induction of Cyclin D1 expression to maintain Rb in the hyperphosphorylated state and allow progression through the G1 phase of the cell cycle. Activation of myc may be one mechanism by which Shh induces cell cycle progression. Activation of Shh proliferative signaling occurs through binding to a receptor complex including Patched (Ptc-1) and Smoothened, a G-protein coupled receptor. Patched is an integral membrane protein with twelve transmembrane domains that acts as an inhibitor of Smoothened activation. Patched has been classified as a tumor suppressor due to its inhibition of Smoothened and the presence of inactivated Ptc-1 mutations in some cancers. One possibility is that Ptc-1, which resembles transmembrane channels, may not directly associate with Smoothened but may repress Smoothened signaling by transporting an endogenous Smoothened inhibitor across the plasma membrane into the cytoplasm. Small non-peptidic agonists and antagonists of the Shh pathway have been identified and appear to act at the level of the Smoothened receptor, providing pharmacological tools to study Shh signaling. The pathway downstream of the Smoothened receptor has remained somewhat unclear, but involves the Gli family of transcriptional activators, including Gli-1, Gli-2, and Gli-3, homologs of the drosophila gene cubitis interruptis. Kinases including GSK-3 and PKA oppose activation of the Shh pathway, perhaps by regulating the stability of Shh pathway intermediate signaling factors transcription factors. Supressor of Fused (SUFU) interacts directly with Gli proteins, repressing Shh signaling while Dyrk1 is a kinase that acts by a distinct pathway to stimulate Gli1 activation of transcription. The multiplicity of factors involved in Shh signaling creates many opportunities for therapeutic intervention in the treatment of cancer and possibly neurodegenerative diseases.

Members (15):
- Dyrk1a (dual-specificity tyrosine phosphorylation regulated kinase 1a)
- Dyrk1b (dual-specificity tyrosine phosphorylation regulated kinase 1b)
- Gli1 (GLI-Kruppel family member GLI1)
- Gli2 (GLI-Kruppel family member GLI2)
- Gli3 (GLI-Kruppel family member GLI3)
- Gsk3b (glycogen synthase kinase 3 beta)
- Prkacb (protein kinase, cAMP dependent, catalytic, beta)
- Prkar1a (protein kinase, cAMP dependent regulatory, type I, alpha)
- Prkar1b (protein kinase, cAMP dependent regulatory, type I beta)
- Prkar2a (protein kinase, cAMP dependent regulatory, type II alpha)
- Prkar2b (protein kinase, cAMP dependent regulatory, type II beta)
- Ptch1 (patched 1)
- Shh (sonic hedgehog signaling molecule)
- Smo (smoothened, frizzled class receptor)
- Sufu (SUFU negative regulator of hedgehog signaling)
